GO term: ruffle
Species: Homo sapiens
Database: Gene Ontology annotations
Description: Projection at the leading edge of a crawling cell; the protrusions are supported by a microfilament meshwork.
Identifier: GO:0001726
Parent terms: is a plasma membrane bounded cell projection; part of cell leading edge
Child terms with annotated genes: ruffle membrane (101)
Aspect: cellular component
Evidence codes: IBA biological aspect of ancestor; IDA direct assay; IEA electronic annotation; IMP mutant phenotype; ISS sequence or structural similarity; NAS non-traceable author statement; TAS traceable author statement

Genes annotated directly (49):
- ACAP2 (ArfGAP with coiled-coil, ankyrin repeat and PH domains 2): located in, IDA PMID:11062263
- ACTN1 (actinin alpha 1): located in, IDA (part of fibroblast) PMID:11223950; IEA
- AIF1 (allograft inflammatory factor 1): located in, ISS (part of microglial cell); IEA
- AMOT (angiomotin): located in, IDA PMID:11257124
- ARF6 (ARF GTPase 6): is active in, IBA | located in, IDA PMID:9312003; IEA
- ARFIP2 (ARF interacting protein 2): located in, IMP PMID:8670882
- ARHGAP18 (Rho GTPase activating protein 18): part of, IDA PMID:28251925
- ASAP3 (ArfGAP with SH3 domain, ankyrin repeat and PH domain 3): is active in, IBA | located in, IDA PMID:18400762
- BCAR1 (BCAR1 scaffold protein, Cas family member): located in, IDA PMID:9472046
- BLOC1S6 (biogenesis of lysosomal organelles complex 1 subunit 6): is active in, IEA
- CARMIL2 (capping protein regulator and myosin 1 linker 2): located in, IDA PMID:26466680; IDA PMID:26578515; IEA
- CD2AP (CD2 associated protein): located in, IDA PMID:10339567; IEA
- CDK6 (cyclin dependent kinase 6): located in, IDA PMID:10205165; IEA
- COBL (cordon-bleu WH2 repeat protein): is active in, IBA | located in, ISS; IEA
- EZR (ezrin): located in, IDA PMID:25554515; IDA PMID:9852149
- FSCN1 (fascin actin-bundling protein 1): is active in, IBA | located in, IDA PMID:3525578
- FSCN3 (fascin actin-bundling protein 3): is active in, IBA
- INPP5J (inositol polyphosphate-5-phosphatase J): is active in, IBA | located in, IDA PMID:12536145
- INPP5K (inositol polyphosphate-5-phosphatase K): is active in, IBA | located in, IDA PMID:12536145
- IQGAP1 (IQ motif containing GTPase activating protein 1): located in, IDA PMID:25554515; IDA PMID:26242911
- ITGA5 (integrin subunit alpha 5): located in, TAS PMID:11919189
- ITGB1 (integrin subunit beta 1): located in, TAS PMID:11919189; IEA
- ITGB1BP1 (integrin subunit beta 1 binding protein 1): is active in, IBA | located in, IDA PMID:11919189; IEA
- KIF18A (kinesin family member 18A): located in, IDA PMID:17006958; IEA
- KNSTRN (kinetochore localized astrin (SPAG5) binding protein): located in, IDA PMID:26242911
- LCP1 (lymphocyte cytosolic protein 1): located in, IMP PMID:16636079; ISS
- LIMA1 (LIM domain and actin binding 1): located in, IDA PMID:32496561; IDA PMID:33999101; ISS; IEA
- MTM1 (myotubularin 1): located in, IDA PMID:12118066; IEA
- MTMR14 (myotubularin related protein 14): located in, IDA PMID:17008356
- MTSS1 (MTSS I-BAR domain containing 1): located in, NAS PMID:12570871
- MYADM (myeloid associated differentiation marker): located in, IDA PMID:21325632
- MYH9 (myosin heavy chain 9): located in, IDA PMID:16403913
- MYO5A (myosin VA): located in, IDA PMID:9852149
- MYO6 (myosin VI): is active in, IBA | located in, IDA PMID:16507995; IDA PMID:9852149
- MYO9B (myosin IXB): is active in, IBA
- NCKAP1 (NCK associated protein 1): located in, ISS (part of vascular associated smooth muscle cell); IEA
- NME2 (NME/NM23 nucleoside diphosphate kinase 2): located in, IDA PMID:11919189; IEA
- PAK1 (p21 (RAC1) activated kinase 1): located in, IDA PMID:12912914; IEA
- PLCG1 (phospholipase C gamma 1): located in, IDA PMID:17229814; IEA
- PODXL (podocalyxin like): located in, IDA PMID:18456258; IEA
- PTK6 (protein tyrosine kinase 6): located in, IDA PMID:15572663; IEA
- RAB40B (RAB40B, member RAS oncogene family): located in, IDA PMID:33999101; IEA
- S100A11 (S100 calcium binding protein A11): located in, IDA PMID:10913138
- S100A6 (S100 calcium binding protein A6): located in, IDA PMID:10913138
- S100B (S100 calcium binding protein B): located in, IDA PMID:10913138
- SCIMP (SLP adaptor and CSK interacting membrane protein): colocalizes with, ISS; IEA | located in, IEA
- TLN1 (talin 1): located in, IEA; ISS
- TMEM87A (transmembrane protein 87A): located in, IDA PMID:32228863; IEA
- VIL1 (villin 1): located in, IDA PMID:15342783; IDA PMID:17229814; IDA PMID:17606613; IEA

Genes annotated directly: located in, IEA (43):
- ABL1 (ABL proto-oncogene 1, non-receptor tyrosine kinase)
- ARAP1 (ArfGAP with RhoGAP domain, ankyrin repeat and PH domain 1)
- ARAP3 (ArfGAP with RhoGAP domain, ankyrin repeat and PH domain 3)
- ARHGAP1 (Rho GTPase activating protein 1)
- ARHGEF26 (Rho guanine nucleotide exchange factor 26)
- ARHGEF7 (Rho guanine nucleotide exchange factor 7)
- ATP6V1B2 (ATPase H+ transporting V1 subunit B2)
- BAIAP2 (BAR/IMD domain containing adaptor protein 2)
- C2CD5 (C2 calcium dependent domain containing 5)
- CAPG (capping actin protein, gelsolin like)
- CLIP1 (CAP-Gly domain containing linker protein 1)
- CSPG4 (chondroitin sulfate proteoglycan 4)
- CYTH3 (cytohesin 3)
- FRMD4B (FERM domain containing 4B)
- GNAS (GNAS complex locus)
- INPP5E (inositol polyphosphate-5-phosphatase E)
- ITGB3 (integrin subunit beta 3)
- KLHL2 (kelch like family member 2)
- KLHL41 (kelch like family member 41)
- MEFV (MEFV innate immunity regulator, pyrin)
- MTSS2 (MTSS I-BAR domain containing 2)
- MYO10 (myosin X)
- NF2 (NF2, moesin-ezrin-radixin like (MERLIN) tumor suppressor)
- NHERF1 (NHERF family PDZ scaffold protein 1)
- PALLD (palladin, cytoskeletal associated protein)
- PARD6A (par-6 family cell polarity regulator alpha)
- PDGFRB (platelet derived growth factor receptor beta)
- PDLIM7 (PDZ and LIM domain 7)
- PIP5K1A (phosphatidylinositol-4-phosphate 5-kinase type 1 alpha)
- RAB22A (RAB22A, member RAS oncogene family)
- RAB5A (RAB5A, member RAS oncogene family)
- RASA1 (RAS p21 protein activator 1)
- RDX (radixin)
- SAMSN1 (SAM domain, SH3 domain and nuclear localization signals 1)
- SH2B2 (SH2B adaptor protein 2)
- SNX5 (sorting nexin 5)
- SNX9 (sorting nexin 9)
- TLN2 (talin 2)
- TLR4 (toll like receptor 4)
- TNFRSF12A (TNF receptor superfamily member 12A)
- TRPM7 (transient receptor potential cation channel subfamily M member 7)
- WASF2 (WASP family member 2)
- WIPF1 (WAS/WASL interacting protein family member 1)

Genes annotated directly: located in, ISS; IEA (11):
RINL, ALS2, APPL1, FGD2, ROCK1, CYFIP1, MKLN1, FGD1, APPL2, CTTN, DBNL

Genes annotated directly: located in, ISS (7):
FGD3, FGD4, FGD5, FGD6, LAYN, PDPN, TESC

Further genes annotated to more specific terms (81):
- ABCA7 (ATP binding cassette subfamily A member 7)
- ADAM17 (ADAM metallopeptidase domain 17)
- ADGRE2 (adhesion G protein-coupled receptor E2)
- AIF1L (allograft inflammatory factor 1 like)
- AKT2 (AKT serine/threonine kinase 2)
- APC (APC regulator of Wnt signaling pathway)
- ARF4 (ARF GTPase 4)
- ARHGAP45 (Rho GTPase activating protein 45)
- ARHGEF2 (Rho/Rac guanine nucleotide exchange factor 2)
- ARHGEF4 (Rho guanine nucleotide exchange factor 4)
- BMX (BMX non-receptor tyrosine kinase)
- CDKL5 (cyclin dependent kinase like 5)
- CFL1 (cofilin 1)
- CIB1 (calcium and integrin binding 1)
- CLASP2 (cytoplasmic linker associated protein 2)
- CLCN3 (Cl-/H+ antiporter 3)
- CORO1C (coronin 1C)
- DIAPH1 (diaphanous related formin 1)
- DLC1 (DLC1 Rho GTPase activating protein)
- EEF1A1 (eukaryotic translation elongation factor 1 alpha 1)
- EGFR (epidermal growth factor receptor)
- EPB41L5 (erythrocyte membrane protein band 4.1 like 5)
- EPHA2 (EPH receptor A2)
- EPS8 (EGFR pathway substrate 8, signaling adaptor)
- EPS8L1 (EPS8 signaling adaptor L1)
- EPS8L2 (EPS8 signaling adaptor L2)
- EPS8L3 (EPS8 signaling adaptor L3)
- ERBB2 (erb-b2 receptor tyrosine kinase 2)
- FAM107A (family with sequence similarity 107 member A)
- FAP (fibroblast activation protein alpha)
- FERMT1 (FERM domain containing kindlin 1)
- FGR (FGR proto-oncogene, Src family tyrosine kinase)
- HIP1R (huntingtin interacting protein 1 related)
- IFIT5 (interferon induced protein with tetratricopeptide repeats 5)
- ITGAV (integrin subunit alpha V)
- JCAD (junctional cadherin 5 associated)
- KANK1 (KN motif and ankyrin repeat domains 1)
- KCNN4 (potassium calcium-activated channel subfamily N member 4)
- KSR1 (kinase suppressor of ras 1)
- MACF1 (microtubule actin crosslinking factor 1)
- MTMR6 (myotubularin related protein 6)
- MTMR9 (myotubularin related protein 9)
- MYO1C (myosin IC)
- NME1 (NME/NM23 nucleoside diphosphate kinase 1)
- PACSIN1 (protein kinase C and casein kinase substrate in neurons 1)
- PACSIN2 (protein kinase C and casein kinase substrate in neurons 2)
- PDE4A (phosphodiesterase 4A)
- PDE9A (phosphodiesterase 9A)
- PDXP (pyridoxal phosphatase)
- PIP5K1C (phosphatidylinositol-4-phosphate 5-kinase type 1 gamma)
- PLA2G4F (phospholipase A2 group IVF)
- PLCG2 (phospholipase C gamma 2)
- PLEK (pleckstrin)
- PLEKHA1 (pleckstrin homology domain containing A1)
- PLEKHO1 (pleckstrin homology domain containing O1)
- PPP1R9B (protein phosphatase 1 regulatory subunit 9B)
- PSD (pleckstrin and Sec7 domain containing)
- PSD2 (pleckstrin and Sec7 domain containing 2)
- PSD3 (pleckstrin and Sec7 domain containing 3)
- PSD4 (pleckstrin and Sec7 domain containing 4)
- PTPRJ (protein tyrosine phosphatase receptor type J)
- RAC1 (Rac family small GTPase 1)
- RASGRP2 (RAS guanyl releasing protein 2)
- RHOA (ras homolog family member A)
- RIGI (RNA sensor RIG-I)
- RPS3 (ribosomal protein S3)
- SH2D3C (SH2 domain containing 3C)
- SH3BGRL3 (SH3 domain binding glutamate rich protein like 3)
- SH3YL1 (SH3 and SYLF domain containing 1)
- SNTG1 (syntrophin gamma 1)
- SPATA13 (spermatogenesis associated 13)
- SPRY2 (sprouty RTK signaling antagonist 2)
- SPRY4 (sprouty RTK signaling antagonist 4)
- SRC (SRC proto-oncogene, non-receptor tyrosine kinase)
- SYNJ2 (synaptojanin 2)
- THEM4 (thioesterase superfamily member 4)
- TIRAP (TIR domain containing adaptor protein)
- TPM1 (tropomyosin 1)
- TRPV4 (transient receptor potential cation channel subfamily V member 4)
- TWF1 (twinfilin actin binding protein 1)
- WWC1 (WW and C2 domain containing 1)
